microRNA set: SPRY3
Species: Homo sapiens
Database: miEAA, miRTarBase mature

microRNAs (13):
- hsa-miR-320a-3p
- hsa-miR-7110-3p
- hsa-miR-6715b-3p
- hsa-miR-6715a-3p
- hsa-miR-31-5p
- hsa-miR-4665-3p
- hsa-miR-3926
- hsa-miR-4768-5p
- hsa-miR-6833-3p
- hsa-miR-6809-3p
- hsa-miR-130b-5p
- hsa-miR-6873-3p
- hsa-miR-4753-3p
